Organism: Mus musculus
Source: Alliance of Genome Resources curated wild-type expression
Aspect: anatomical structure

Genes expressed here (4):
- Efnb2 (ephrin B2): (TS22, knock-in reporter) PMID:22354871
- Eln (elastin): (TS27, RNA in situ) PMID:15900406
- Abcc6 (ATP-binding cassette, sub-family C member 6): (TS27, RNA in situ) PMID:15900406; (TS27, immunohistochemistry) PMID:15900406
- Myh11 (myosin, heavy polypeptide 11, smooth muscle): (TS22, knock-in reporter) PMID:33356387; (TS28, knock-in reporter) PMID:33356387; 2 more

Structure: intercostal artery
Identifier: EMAPA:18753
Parent terms: is a artery
